Organism: Caenorhabditis elegans
Source: WormEnrichr library GO Biological Process AutoRIF Predicted zscore
Set type: genes predicted for the term from their co-expression with genes already linked to it

Genes (200):
mnk-1 par-1 nhr-3 pkc-1 nep-2 egl-10 rbf-1 itx-1 olrn-1 T13H5.1 prk-1 ilcr-1 F32B5.7 hif-1 exc-5 ZK470.2 acy-4 Y54G2A.26 egl-19 dyn-1 unc-9 tub-2 gbb-1 snt-5 ace-2
bug-1 dgk-1 unc-13 dop-5 nep-21 lec-3 rgs-6 mgl-2 klf-1 kin-1 unc-2 ptp-1 gar-2 pdfr-1 camt-1 unc-43 C26D10.6 clp-4 gon-2 mrp-1 F46G10.2 let-756 hir-1 C34F6.10 madf-9
cest-26 sma-10 rpm-1 lim-9 npr-28 unc-49 jph-1 unc-103 egl-44 unc-82 F21D12.3 dnbp-1 fbxl-1 DH11.5 unc-16 atgp-1 pef-1 dyc-1 lfe-2 nhx-4 unc-73 dkf-2 frm-7 gid-2 hda-4
twk-8 mca-2 saeg-1 ccch-1 gem-1 unc-36 let-23 egl-15 pes-7 akap-1 nkb-1 inx-1 unc-53 soc-2 acy-3 ptp-3 frm-1 egl-8 pde-4 unc-7 lgc-39 nhr-5 tbc-14 K05F1.6 sipa-1
qui-1 spv-1 gei-1 C14A4.12 gcy-28 Y71G10AR.4 pde-1 unc-80 nep-11 catp-7 kin-29 nhr-1 frm-3 bam-2 mef-2 ncx-2 T23F2.2 H10E21.5 ceh-18 nhr-88 aex-3 shl-1 zfp-1 mpz-1 sma-9
mlk-1 nep-26 nhr-45 unk-1 lin-59 ckr-2 azin-1 nlp-14 rskn-2 dmsr-1 tps-1 T01E8.1 nhr-14 exc-7 gfrl-1 T19D12.6 crim-1 F32B5.6 dop-2 lpr-2 daf-4 kin-2 nhr-173 eat-6 clip-1
rbc-1 Y34B4A.4 rpy-1 ZC190.4 pde-6 F55H12.3 trk-1 unc-14 slo-2 xbx-5 lin-14 acs-17 tpa-1 lfi-1 zfh-2 ncr-1 K03A11.5 F28C1.3 unc-79 daf-5 gpcp-1 klp-4 unc-10 M02E1.1 cdh-1
ncs-2 dlk-1 bar-1 nrx-1 egl-4 ppm-2 lev-10 rege-1 plc-1 aat-5 C44H9.5 ist-1 tom-1 kcc-2 tax-6 cca-1 lin-18 pitp-1 abts-3 slo-1 T12A7.2 vhp-1 mca-3 K02A6.3 dgk-5

Gene list: lipid homeostasis (GO:0055088)
